Organism: Homo sapiens
Source: Enrichr library DepMap CRISPR GeneDependency CellLines 2023
Set type: genes whose CRISPR knockout reduces the fitness of a cancer cell line
Resource: https://depmap.org/

Genes (448):
AARS2, ACACA, ACAD9, ADAM11, ADAT3, ADH5, ADRM1, AHCYL1, AQP7, ARID1A, ARID2, ARL8B, ATAD5, ATIC, ATP13A1, ATP5MC1, ATP5ME, ATP5MG, ATP5PF, ATP5PO, AURKAIP1, B3GAT3, B3GNT4, BARD1, BCS1L,
BMPR1A, BPNT1, BRAT1, BRI3, BRWD1, C16orf86, C17orf58, C18ORF21, C1QBP, CAB39, CACYBP, CCDC137, CCDC22, CCDC6, CCDC93, CDK6, CEBPA, CEND1, CEP135, CEP55, CEP85, CEPT1, CIT, CITED2, CKS2,
CMC1, CNN2, COA3, COA5, COA6, COA7, COMMD5, COPS9, COQ2, COQ5, COX14, COX15, COX16, COX18, COX19, COX4I1, COX5B, COX6B1, COX6C, CPOX, CRIPT, CRYGD, CS, CSH2, CTAGE9,
CYC1, CYP27B1, DACH1, DARS2, DDA1, DDX28, DDX39A, DEFB129, DHRS3, DHX30, DLX3, DMRTA2, DNAAF5, DOT1L, DPH2, DPH6, EAF1, EBF1, EED, EIF4EBP1, ELOA, EMC1, EMC4, EP300, EPHA1,
ERAL1, EXOC2, EXOC8, FAM50A, FANCD2, FARS2, FASTKD5, FBLIM1, FH, FIS1, FOXO3, FOXO3B, FOXRED1, FPGS, FRG2C, GART, GATA3, GCSH, GFM1, GFM2, GGN, GLRX3, GLRX5, GNA13, GOLGA6D,
GOLGA6L6, GOLGA8M, GOLGA8N, GTPBP10, GTPBP2, H2AC25, H2AC7, H4C7, HARS2, HCN2, HDHD3, HEATR3, HEMK2, HIGD2A, HLA-C, HMBS, HNRNPA0, HOXD13, HSD17B10, IBA57, IFITM2, IFNA17, IGFBP4, IL17D, INTS15,
ISCA1, ISL1, ITPR1, JMJD6, KAT14, KAT7, KCNJ9, KDM8, KEAP1, KHDRBS1, KIAA2013, KLHDC8A, KMT2B, KRAS, KRT31, KRT33A, KRTAP10-1, KRTAP4-3, KRTAP9-6, LARP1, LARS2, LCE3D, LDB1, LENG1, LENG8,
LGALS7B, LIAS, LIG3, LLPH, LMTK1, LRRC37A2, LRRC37A3, LRRC45, LSM12, LYPLA2, MAPKAPK5, MAST2, MATN1, MATR3, MBD3, MBTD1, MDM2, MDM4, MED13, MED24, MED7, MEOX1, METTL15, METTL17, MIOS,
MIPEP, MLX, MMP23B, MPV17L2, MRM2, MRM3, MRPL11, MRPL14, MRPL17, MRPL18, MRPL19, MRPL23, MRPL3, MRPL40, MRPL44, MRPL46, MRPL48, MRPL50, MRPL51, MRPL58, MRPL9, MRPS15, MRPS17, MRPS18B, MRPS25,
MRPS26, MRPS27, MRPS28, MRPS30, MRPS35, MRPS6, MRPS9, MSI1, MT1A, MT1F, MT2A, MTERF3, MTFMT, MTG1, MTIF2, MTRF1, MTRF1L, MUC20, MYBL2, MYG1, MZT2A, NACA2, NARS2, NDUFA1, NDUFA10,
NDUFA2, NDUFA3, NDUFA6, NDUFA8, NDUFA9, NDUFAF3, NDUFAF4, NDUFAF5, NDUFAF7, NDUFB11, NDUFB4, NDUFB5, NDUFB6, NDUFB8, NDUFC1, NDUFS1, NDUFS2, NDUFS3, NDUFS7, NDUFV1, NFE2L3, NFKBIE, NGRN, NIPBL, NME6,
NOA1, NSMCE1, NSMCE4A, NSUN4, NUBPL, NXT1, OR10A4, OR1E2, OR2L5, ORC3, OXSM, PALM, PAQR3, PARN, PARS2, PCDHB7, PCNX3, PDCD6IP, PDCL, PDE12, PDE6G, PET100, PET117, PHC2, PHF12,
PIGH, PIGV, PIK3R4, PIM1, PITRM1, POLG, POLR2M, PPCS, PRB2, PRORP, PRPF39, PSMF1, PSMG1, PTBP1, PTDSS1, PTGES3, PTP4A2, PUS1, PYURF, QRSL1, RAB10, RAB7A, RABIF, RAP2A, RARS2,
RCOR2, RILP, RMI2, RMND1, RPRD1B, RPUSD3, RPUSD4, RRAGA, RRP36, RSPH9, RTN4IP1, RTRAF, RTTN, RUNX2, SACK1C, SAP130, SATB1, SCO1, SCO2, SCUBE3, SDHA, SDHAF2, SDHB, SEPHS2, SINHCAF,
SIVA1, SLC25A10, SLC25A26, SLC25A51, SLC2A1, SLC30A9, SLC31A1, SLC3A2, SLC6A6, SLC7A1, SLC7A5, SLX9, SMARCA4, SMG8, SMIM7, SNAP29, SNRPA, SNX17, SOX11, SPACDR, SPATA31A7, SPICE1, SRSF4, SSBP1, STAG2,
STAMBP, STAT5A, STN1, STT3B, SUCLA2, SUZ12, SYDE2, TACO1, TADA3, TAF13, TAFAZZIN, TEDC2, TEFM, TEN1, TF, TFAP2E, TFB1M, THAP12, THAP5, TMEM127, TMEM167A, TMEM178A, TMEM242, TNNT2, TRIM43,
TRIP13, TRMT10C, TRMT6, TRUB2, TSC1, TSC2, TSC22D2, TSLIG3B, TUBE1, TUFM, TWF1, TWNK, UBA5, UBR2, UFM1, UMOD, UQCC2, UQCC3, UQCRB, UQCRQ, UROS, USE1, USP1, UTP14A, VEZT,
VPS16, VTI1B, WARS2, WASHC2C, WDR26, WDR48, WDR73, WDTC1, WNT9B, WSB2, XRCC1, YJEFN3, YPEL1, ZFC3H1, ZMYM3, ZNF143, ZNF428, ZNF469, ZNF513, ZNF593, ZNF658, ZNF671, ZNF780B

Set: CHP-134
